Kinase: PRKCH (protein kinase C eta)
Species: Homo sapiens
Database: KEA3, PIPs library
Content: binding partners predicted by PIPs

Interacting proteins (21):
EPB41L1 CCNB2 CDC25A TAGLN2 CCNE2 SSTR2 PLD2 GAD2 PRKCG STAT5A MAPK3 RHOC PRKCA MYH10 PSMA3 GNA12 PRKD3 PDPK1 TEC WIPF1 WAS
